# globoside biosynthetic process

Organism: Canis lupus familiaris
Source: Gene Ontology annotations
Aspect: biological process
Evidence codes: IEA electronic annotation

The chemical reactions and pathways resulting in the formation of gobliosides that begins with the synthesis of a tetrasaccharide core GalNAc-beta-1,3-Gal-alpha-1,4-Gal-beta-1,4-Glc-ceramide. This core can be further elongated with the sequential addition of various carbohydrate units.

Genes annotated directly (1):
- PLEKHA8 (pleckstrin homology domain containing A8): involved in, IEA

Identifier: GO:0001576
Synonyms: globo-series glycosphingolipid biosynthesis; globoside anabolism; globoside biosynthesis; globoside formation; globoside synthesis
Parent terms: is a globoside metabolic process; is a glycosphingolipid biosynthetic process
